Organism: Homo sapiens
Source: Human Phenotype Ontology gene annotations

Genes with this phenotype in their diseases (109):
- POMGNT1 (protein O-linked mannose N-acetylglucosaminyltransferase 1 (beta 1,2-)): Congenital muscular dystrophy with cerebellar involvement (ORPHA:370959, frequent)
- COL12A1 (collagen type XII alpha 1 chain): Bethlem muscular dystrophy (ORPHA:610, occasional)
- TOGARAM1 (TOG array regulator of axonemal microtubules 1): Joubert syndrome 37 (OMIM:619185, 1/5)
- ADAMTS10 (ADAM metallopeptidase with thrombospondin type 1 motif 10): Weill-Marchesani syndrome 1 (OMIM:277600)
- XYLT1 (xylosyltransferase 1): Desbuquois dysplasia 2 (OMIM:615777, 1/7)
- TRPV4 (transient receptor potential cation channel subfamily V member 4): Spondylometaphyseal dysplasia, Kozlowski type (ORPHA:93314, occasional)
- HSPB8 (heat shock protein family B (small) member 8): myopathy, myofibrillar, 13, with rimmed vacuoles (OMIM:621078, 2/2)
- FLNA (filamin A): Melnick-Needles syndrome (OMIM:309350, 1/1)
- LIPE (lipase E, hormone sensitive type): LIPE-related familial partial lipodystrophy (OMIM:615980, 1/3)
- AP1G1 (adaptor related protein complex 1 subunit gamma 1): Usmani-Riazuddin syndrome, autosomal dominant (OMIM:619467, 1/6)
- PIEZO2 (piezo type mechanosensitive ion channel component 2): Gordon syndrome (OMIM:114300)
- PCGF2 (polycomb group ring finger 2): turnpenny-fry syndrome (OMIM:618371)
- VCP (valosin containing protein): inclusion body myopathy with Paget disease of bone and frontotemporal dementia type 1 (OMIM:167320); Autosomal dominant Charcot-Marie-Tooth disease type 2Y (ORPHA:435387, occasional)
- GARS1 (glycyl-tRNA synthetase 1): spinal muscular atrophy, infantile, James type (OMIM:619042, 3/3)
- POMT2 (protein O-mannosyltransferase 2): Congenital muscular dystrophy with cerebellar involvement (ORPHA:370959, frequent)
- ITCH (itchy E3 ubiquitin protein ligase): syndromic multisystem autoimmune disease due to ITCH deficiency (OMIM:613385, 1/1)
- DDRGK1 (DDRGK domain containing 1): spondyloepimetaphyseal dysplasia, Shohat type (OMIM:602557)
- KY (kyphoscoliosis peptidase): myofibrillar myopathy 7 (OMIM:617114, 1/1)
- TONSL (tonsoku like, DNA repair protein): SPONASTRIME dysplasia (ORPHA:93357, occasional); spondyloepimetaphyseal dysplasia, sponastrime type (OMIM:271510)
- BGN (biglycan): X-linked spondyloepimetaphyseal dysplasia (OMIM:300106, 7/8)
- SMAD4 (SMAD family member 4): Myhre syndrome (OMIM:139210, 1/1)
- LMX1B (LIM homeobox transcription factor 1 beta): Nail-patella syndrome (ORPHA:2614, occasional); nail-patella syndrome (OMIM:161200, 41/87)
- COL2A1 (collagen type II alpha 1 chain): Spondylometaphyseal dysplasia, 'corner fracture' type (ORPHA:93315, occasional); Spondyloepiphyseal dysplasia congenita (ORPHA:94068, very frequent); spondyloepiphyseal dysplasia congenita (OMIM:183900); 1 more
- VAC14 (VAC14 component of PIKFYVE complex): striatonigral degeneration, childhood-onset (OMIM:617054, 1/2)
- SMARCAL1 (SNF2 related chromatin remodeling annealing helicase 1): Schimke immuno-osseous dysplasia (ORPHA:1830, frequent); Schimke immuno-osseous dysplasia (OMIM:242900, 3/3)
- HSPG2 (heparan sulfate proteoglycan 2): Schwartz-Jampel syndrome type 1 (OMIM:255800, 1/3)
- JPH1 (junctophilin 1): congenital myopathy 25 (OMIM:620964, 2/2)
- POMT1 (protein O-mannosyltransferase 1): autosomal recessive limb-girdle muscular dystrophy type 2K (OMIM:609308); Congenital muscular dystrophy with cerebellar involvement (ORPHA:370959, frequent); POMT1-related limb-girdle muscular dystrophy R11 (ORPHA:86812, frequent)
- DAG1 (dystroglycan 1): Alpha-dystroglycan-related limb-girdle muscular dystrophy R16 (ORPHA:280333, occasional); autosomal recessive limb-girdle muscular dystrophy type 2P (OMIM:613818, 1/1)
- GFPT1 (glutamine--fructose-6-phosphate transaminase 1): Congenital myasthenic syndrome with glycosylation defect (ORPHA:353327, occasional)
- FLNB (filamin B): Spondylocarpotarsal synostosis (ORPHA:3275, frequent)
- SON (SON DNA and RNA binding protein): ZTTK syndrome (ORPHA:500150, occasional)
- TPM2 (tropomyosin 2): Cap myopathy (ORPHA:171881, occasional)
- FGFR3 (fibroblast growth factor receptor 3): hypochondroplasia (OMIM:146000, 1/2); Achondroplasia (ORPHA:15, frequent); severe achondroplasia-developmental delay-acanthosis nigricans syndrome (OMIM:616482); 1 more
- ABCC9 (ATP binding cassette subfamily C member 9): intellectual disability and myopathy syndrome (OMIM:619719, 4/6)
- POLR3GL (RNA polymerase III subunit GL): short stature, oligodontia, dysmorphic facies, and motor delay (OMIM:619234, 1/3)
- SLC13A1 (solute carrier family 13 member 1): hyposulfatemia with skeletal dysplasia (OMIM:621654, 2/2)
- RMRP (RNA component of mitochondrial RNA processing endoribonuclease): anauxetic dysplasia 1 (OMIM:607095, 2/2); cartilage-hair hypoplasia (OMIM:250250, 72/85)
- SYT1 (synaptotagmin 1): Infantile hypotonia-oculomotor anomalies-hyperkinetic movements-developmental delay syndrome (ORPHA:522077, occasional)
- FKRP (fukutin related protein): Congenital muscular dystrophy with cerebellar involvement (ORPHA:370959, frequent)
- TPM3 (tropomyosin 3): Cap myopathy (ORPHA:171881, occasional); congenital myopathy 4A, autosomal dominant (OMIM:255310)
- VPS33A (VPS33A core subunit of CORVET and HOPS complexes): Mucopolysaccharidosis-like syndrome with congenital heart defects and hematopoietic disorders (ORPHA:505248, occasional)
- SOX5 (SRY-box transcription factor 5): Developmental and speech delay due to SOX5 deficiency (ORPHA:313892, frequent)
- SGCG (sarcoglycan gamma): Gamma-sarcoglycan-related limb-girdle muscular dystrophy R5 (ORPHA:353, frequent)
- COL10A1 (collagen type X alpha 1 chain): Metaphyseal chondrodysplasia, Schmid type (ORPHA:174, occasional); Schmid metaphyseal chondrodysplasia (OMIM:156500, 3/8)
- MYPN (myopalladin): Cap myopathy (ORPHA:171881, occasional)
- PRKG2 (protein kinase cGMP-dependent 2): acromesomelic dysplasia 4 (OMIM:619636, 1/2)
- UNC13A (unc-13 homolog A): intellectual developmental disorder with seizures and dysmorphic facies (OMIM:621457, 1/1)
- DMD (dystrophin): Symptomatic form of muscular dystrophy of Duchenne and Becker in female carriers (ORPHA:206546, frequent)
- GMPPB (GDP-mannose pyrophosphorylase B): Congenital myasthenic syndrome with glycosylation defect (ORPHA:353327, occasional); Congenital muscular dystrophy with cerebellar involvement (ORPHA:370959, frequent)
- DNM2 (dynamin 2): autosomal dominant centronuclear myopathy (OMIM:160150, 2/4)
- SETBP1 (SET binding protein 1): intellectual developmental disorder, autosomal dominant 29 (OMIM:616078, 1/6)
- IHH (Indian hedgehog signaling molecule): acrocapitofemoral dysplasia (OMIM:607778, 4/6)
- LTBP1 (latent transforming growth factor beta binding protein 1): cutis laxa, autosomal recessive, type 2E (OMIM:619451, 1/8)
- COMP (cartilage oligomeric matrix protein): Pseudoachondroplasia (ORPHA:750, frequent); pseudoachondroplasia (OMIM:177170)
- ALX3 (ALX homeobox 3): Frontorhiny (ORPHA:391474, frequent)
- CFL2 (cofilin 2): nemaline myopathy 7 (OMIM:610687, 1/2)
- HERC1 (HECT and RLD domain containing E3 ubiquitin protein ligase family member 1): Megalencephaly-severe kyphoscoliosis-overgrowth syndrome (ORPHA:457359, occasional)
- COL11A2 (collagen type XI alpha 2 chain): otospondylomegaepiphyseal dysplasia, autosomal recessive (OMIM:215150, 3/3); Autosomal recessive otospondylomegaepiphyseal dysplasia (ORPHA:1427, occasional)
- MTMR14 (myotubularin related protein 14): autosomal dominant centronuclear myopathy (OMIM:160150, 2/4)
- VPS13B (vacuolar protein sorting 13 homolog B): Cohen syndrome (OMIM:216550)
- FN1 (fibronectin 1): Spondylometaphyseal dysplasia, 'corner fracture' type (ORPHA:93315, occasional)
- PRG4 (proteoglycan 4): Camptodactyly-arthropathy-coxa-vara-pericarditis syndrome (ORPHA:2848, very frequent)
- FUCA1 (alpha-L-fucosidase 1): fucosidosis (OMIM:230000)
- POMK (protein O-mannose kinase): Congenital muscular dystrophy with cerebellar involvement (ORPHA:370959, frequent)
- RYR1 (ryanodine receptor 1): King Denborough syndrome (OMIM:619542, 4/5)
- CLCF1 (cardiotrophin like cytokine factor 1): cold-induced sweating syndrome 2 (OMIM:610313, 1/1)
- BCOR (BCL6 corepressor): microphthalmia, syndromic 1 (OMIM:309800)
- OBSL1 (obscurin like cytoskeletal adaptor 1): 3M syndrome 2 (OMIM:612921, 1/1)
- MYH3 (myosin heavy chain 3): Spondylocarpotarsal synostosis (ORPHA:3275, frequent)
- COL27A1 (collagen type XXVII alpha 1 chain): Steel syndrome (OMIM:615155, 1/2)
- GSC (goosecoid homeobox): short stature-auditory canal atresia-mandibular hypoplasia-skeletal anomalies syndrome (OMIM:602471, 2/4)
- SGSM3 (small G protein signaling modulator 3): autosomal recessive intellectual developmental disorder 84 (OMIM:620401, 2/2)
- FBN1 (fibrillin 1): Weill-Marchesani syndrome 2, dominant (OMIM:608328)
- MED12 (mediator complex subunit 12): FG syndrome 1 (OMIM:305450)
- COL6A2 (collagen type VI alpha 2 chain): Myosclerosis, Autosomal Recessive (OMIM:255600); Bethlem muscular dystrophy (ORPHA:610, occasional)
- ALG2 (ALG2 alpha-1,3/1,6-mannosyltransferase): Congenital myasthenic syndrome with glycosylation defect (ORPHA:353327, occasional)
- EBF3 (EBF transcription factor 3): Distal deletion 10q syndrome (ORPHA:96148, very rare)
- MFN2 (mitofusin 2): neuropathy, hereditary motor and sensory, type 6A (OMIM:601152)
- DPAGT1 (dolichyl-phosphate N-acetylglucosaminephosphotransferase 1): Congenital myasthenic syndrome with glycosylation defect (ORPHA:353327, occasional)
- SHOX (SHOX homeobox): Langer mesomelic dysplasia (OMIM:249700)
- ALG14 (ALG14 UDP-N-acetylglucosaminyltransferase subunit): Congenital myasthenic syndrome with glycosylation defect (ORPHA:353327, occasional)
- MATN3 (matrilin 3): Spondyloepimetaphyseal dysplasia, matrilin-3 type (ORPHA:156728, frequent); spondyloepimetaphyseal dysplasia, matrilin-3 type (OMIM:608728, 4/5)
- TRAPPC2 (trafficking protein particle complex subunit 2): Spondyloepiphyseal dysplasia tarda (ORPHA:93284, occasional); spondyloepiphyseal dysplasia tarda, X-linked (OMIM:313400)
- EXTL3 (exostosin like glycosyltransferase 3): Skeletal dysplasia-T-cell immunodeficiency-developmental delay syndrome (ORPHA:508533, occasional); immunoskeletal dysplasia with neurodevelopmental abnormalities (OMIM:617425, 1/3)
- NPR2 (natriuretic peptide receptor 2): acromesomelic dysplasia 1, Maroteaux type (OMIM:602875)
- ACAN (aggrecan): spondyloepimetaphyseal dysplasia, aggrecan type (OMIM:612813, 3/3); short stature and advanced bone age, with or without early-onset osteoarthritis and/or osteochondritis dissecans (OMIM:165800, very rare); Spondyloepimetaphyseal dysplasia, aggrecan type (ORPHA:171866, very frequent)
- TMEM63C (transmembrane protein 63C): spastic paraplegia 87, autosomal recessive (OMIM:619966, 4/7)
- CHST11 (carbohydrate sulfotransferase 11): osteochondrodysplasia, brachydactyly, and overlapping malformed digits (OMIM:618167, 3/6)
- CHST3 (carbohydrate sulfotransferase 3): spondyloepiphyseal dysplasia with congenital joint dislocations (OMIM:143095)
- ACP5 (acid phosphatase 5, tartrate resistant): Spondyloenchondrodysplasia with immune dysregulation (OMIM:607944, 3/4)
- SLC26A2 (solute carrier family 26 member 2): Diastrophic dysplasia (ORPHA:628, frequent); diastrophic dysplasia (OMIM:222600, 7/12); atelosteogenesis type II (OMIM:256050)
- NAA10 (N-alpha-acetyltransferase 10, NatA catalytic subunit): microphthalmia, syndromic 1 (OMIM:309800)
- COL6A3 (collagen type VI alpha 3 chain): Bethlem muscular dystrophy (ORPHA:610, occasional)
- MYBPC1 (myosin binding protein C1): myopathy, congenital, with tremor (OMIM:618524, 3/7)
- RAB3GAP2 (RAB3 GTPase activating non-catalytic protein subunit 2): Martsolf syndrome 1 (OMIM:212720)
- SATB2 (SATB homeobox 2): SATB2-associated syndrome due to a chromosomal rearrangement (ORPHA:251028, occasional)
- ARSB (arylsulfatase B): mucopolysaccharidosis type 6 (OMIM:253200, 16/28)
- TAF4 (TATA-box binding protein associated factor 4): intellectual developmental disorder, autosomal dominant 73 (OMIM:620450, 1/1)
- NSDHL (NAD(P) dependent 3-beta-hydroxysteroid dehydrogenase NSDHL): CK syndrome (ORPHA:251383, very frequent)
- ASH1L (ASH1 like histone lysine methyltransferase): intellectual developmental disorder, autosomal dominant 52 (OMIM:617796, 1/5)
- PLEC (plectin): autosomal recessive limb-girdle muscular dystrophy type 2Q (OMIM:613723)
- MYH7 (myosin heavy chain 7): MYH7-related skeletal myopathy (OMIM:160500, 1/1)
- HACE1 (HECT domain and ankyrin repeat containing E3 ubiquitin protein ligase 1): spastic paraplegia-severe developmental delay-epilepsy syndrome (OMIM:616756)
- COL6A1 (collagen type VI alpha 1 chain): Bethlem muscular dystrophy (ORPHA:610, occasional)
- RERE (arginine-glutamic acid dipeptide repeats): neurodevelopmental disorder with or without anomalies of the brain, eye, or heart (OMIM:616975, 1/10)
- GNPNAT1 (glucosamine-phosphate N-acetyltransferase 1): rhizomelic dysplasia, Ain-Naz type (OMIM:619598, 1/1)
- DYM (dymeclin): Dyggve-Melchior-Clausen disease (OMIM:223800, 16/16)
- AHDC1 (AT-hook DNA binding motif containing 1): AHDC1-related intellectual disability - obstructive sleep apnea - mild dysmorphism syndrome (OMIM:615829, 1/5)

Phenotype: Lumbar hyperlordosis
An abnormal accentuation of the inward curvature of the spine in the lumbar region.
Identifier: HP:0002938
Synonyms: Exaggerated lumbar lordosis; Excessive inward curvature of lower spine; Increased lumbar lordosis; Lumbar lordosis; Prominent lumbar lordosis
Parent terms: is a Hyperlordosis
